# MP_NON_PIGMENTED_TAIL_TIP

Organism: Mus musculus
Source: MSigDB 2026.2.Mm, Mammalian Phenotype Ontology

lack of color at the end of the tail

Members (9):
Pfas, Mitf, Kit, Kitl, Mcoln3, Rack1, Dock7, Aebp2, Sox10

Exact source: MP:0005175
